# immunodeficiency 101

Organism: Drosophila melanogaster
Source: Alliance of Genome Resources disease annotations
Evidence codes: IEA electronic annotation

A primary immunodeficiency disease that is characterized by reactivation of varicella zoster virus (VZV) infection in adulthood after primary childhood infection with VZV and that has material basis in heterozygous mutation in the POLR3F gene on chromosome 20p11.

Associated genes (1):
- Polr3F (RNA polymerase III subunit F): implicated via orthology, IEA based on POLR3F (Hsa)

Identifier: DOID:0061071
Synonyms: IMD101; immunodeficiency 101 varicella zoster virus-specific
Parent terms: is a autosomal dominant disease; is a primary immunodeficiency disease
